Set: LB771-HNC
Species: Homo sapiens
Database: Enrichr library DepMap WG CRISPR Screens Sanger CellLines 2019
Set type: genes whose CRISPR knockout reduces the fitness of a cancer cell line
Resource: https://depmap.org/

Genes (498):
ACIN1, ACSL3, ACTR3, ACTR3C, ACTR8, ADAR, ADAT3, AGAP6, AIFM1, AKTIP, ALG10B, ALPK3, AMD1, AMER3, ANKMY2, ANLN, AP1S2, APIP, ARAP2, ARFRP1, ARHGAP11A, ARHGAP8, ARID2, ARL6IP6, ARPC1A,
ARPC2, ASCC3, ASH2L, ATAD1, ATAD5, ATP5F1B, ATP5F1C, ATP5ME, ATP5MF, ATP5MGL, ATP5PB, ATP5PD, ATP5PO, ATP6V0D2, ATP6V0E1, AVPR1A, BAMBI, BAP1, BCAP29, BCS1L, BIRC6, BOLA3, BTAF1, BTBD7, BTF3,
BUD13, C2orf78, C8orf44, C9orf85, CAB39, CAMLG, CCAR1, CCDC174, CCDC93, CCNB2, CCNL1, CCR4, CD177, CD3D, CDCA2, CDCA5, CEACAM8, CELSR2, CENATAC, CENPO, CENPT, CEP290, CEP295, CFL1, CHAC2,
CHMP5, CHST8, CKS2, CMC1, COA3, COG1, COG3, COG4, COG8, COMMD3, COPS3, COX10, COX11, COX19, COX20, COX6B1, COX7A2, COX7C, CRIPTO, CRLS1, CSDE1, CSNK2A1, CSTA, CT83, CTAG1B,
CTAGE9, CTU1, CTU2, CWF19L2, CYCS, DAP, DDX11, DDX3X, DDX42, DDX55, DEFB103A, DEFB129, DEPP1, DET1, DHX30, DICER1, DLST, DNAAF10, DNAJA1, DNAJB6, DNAJB9, DNAJC11, DNAJC9, DNM1L, DPAGT1,
DPF2, DPY30, DRD5, DROSHA, EAF1, EEF2KMT, EIF1AY, EIF2B1, EIF3H, EIF4G2, ELAVL1, ELP2, ELP5, EMSY, EP300, EPCAM, ERCC6-PGBD3, ESCO2, ETFRF1, EXOC1, EXOC2, FAR2, FECH, FMC1-LUC7L2, FTH1,
FTSJ3, FURIN, G3BP1, GET3, GFM1, GLMN, GLRX2, GMNN, GNB4, GOLT1B, GOT2, GPALPP1, GPX4, GTF2IRD2, GTF2IRD2B, H2AB1, H2BC5, H3C1, H4C11, HEATR3, HEPN1, HGS, HIGD1A, HMSD, HNRNPM,
HSF1, HSP90AA1, HUS1, HUWE1, ICE2, IDI1, IGF1R, IMMT, INHBE, INO80B, INTS12, INTS5, IRS2, ISCA1, ISCA2, ISY1-RAB43, KANSL1, KAT5, KCNJ9, KIAA2013, KIF20A, KISS1, KLRC4, KMT2B, KRAS,
KRTAP12-4, KRTAP5-7, KRTAP5-8, LARP1, LCE5A, LDLR, LELP1, LGALS9, LGI1, LIAS, LIMS4, LLPH, LMO7DN, LSM14A, LUC7L2, LY75-CD302, MAGOHB, MARS2, MATR3, MAU2, MBD3L3, MCIDAS, MCL1, MED1, MED12,
MED16, MED24, MED26, MED29, MED8, METAP1, METAP2, MIB1, MIS18A, MIS18BP1, MIX23, MLST8, MOB4, MRE11, MRPL17, MRPL18, MRPL23, MRPL27, MRPL30, MRPL32, MRPL35, MRPL37, MRPL41, MRPL42, MRPL43,
MRPL45, MRPL46, MRPL47, MRPL48, MRPL49, MRPL50, MRPL53, MRPL57, MRPL9, MRPS2, MRPS22, MRPS25, MRPS26, MRPS28, MRPS33, MRPS34, MSTO1, MT1A, MT1B, MTPAP, MYRF, MYSM1, NAE1, NANP, NASP,
NBAS, NDC1, NDUFA11, NDUFA8, NDUFB10, NDUFB6, NDUFB7, NDUFB8, NDUFS1, NDUFS5, NELFA, NFE2L2, NFRKB, NFYB, NIPBL, NISCH, NMT1, NOLC1, NOMO1, NOTCH2NLA, NOTUM, NPHP3, NRDC, NSMCE2, NSMCE3,
NSMCE4A, NUMA1, NUP35, OIP5, OTUD5, OXA1L, PAPOLA, PARP11, PAXBP1, PCBD2, PDAP1, PDE6H, PDSS1, PFDN1, PFDN5, PGAM1, PIGY, PIK3CA, PITPNB, PLA2G10, PLAC1, POLR1D, POLR2M, POLRMT, PPAN-P2RY11,
PPP1CA, PPP1R15B, PQBP1, PRAC1, PRDM10, PRDX2, PRDX3, PRKAR1A, PRKCA, PRP4K, PSG2, PSG5, PSMC5, PSMD8, PSMG2, PSTK, PTCD3, PTK7, PTMS, PTP4A1, PYURF, PZP, QRSL1, RAB7A, RALBP1,
RAP1A, RAP1B, RBM18, RBM43, RCN2, RFC1, RGPD2, RIC1, RICTOR, RNASEK, RNF103-CHMP3, RNF207, RNF4, RNF40, RPE65, RPN1, RSPH9, RTRAF, SACK1D, SAMD4B, SAMD9L, SART1, SCARF1, SDHD, SEC16A,
SEC63, SELENOW, SEPHS2, SEPSECS, SFSWAP, SFTA2, SIGLEC11, SKA3, SKP2, SLC25A5, SLC30A9, SLC35A1, SMARCD2, SMG7, SNAP23, SNRNP48, SNRPC, SOFU1, SOS1, SOX2, SPIC, SPMIP10, SPTLC2, SRP14, SRP72,
SSX1, SSX5, ST3GAL1, STAG2, STAM2, SUGT1, SUMO2, SVBP, SYVN1, TADA2B, TADA3, TAF13, TAF2, TAF5, TBC1D10C, TBPL2, TELO2, TEX19, THPO, THUMPD2, TIAL1, TIMM23, TIMM8A, TIPRL, TM2D2,
TMEM167A, TMEM242, TMEM258, TP63, TPRKB, TRAPPC13, TRAPPC2L, TRAPPC4, TRIM28, TRIP12, TRMT10C, TRMT11, TRPM7, TSEN2, TSTD2, TUBG2, TYRO3, UBA3, UBA6, UBAP2L, UBE2N, UBR5, UCHL5, UQCR11, UQCRB,
UQCRC1, UQCRC2, UROD, USP36, USP8, VARS2, VBP1, VCX2, VDAC2, VHL, VMA12, VMA21, VMA22, VPS13D, VPS16, VPS37A, VPS52, WARS2, WBP1, WDR26, WDR46, WDR7, WNK1, XAGE3, XPNPEP3,
XPO5, XRCC2, XRCC3, YEATS4, YIPF5, YME1L1, YPEL5, YWHAE, YY1, ZC3H18, ZC3H3, ZMAT5, ZNF217, ZNF273, ZNF320, ZNF404, ZNF486, ZNF559, ZNF69, ZNF705G, ZNF727, ZNF730, ZNF85
